Organism: Homo sapiens
Source: Enrichr library BioPlex 2017
Set type: proteins that physically interact with the named protein or belong to its complex
Resource: http://bioplex.hms.harvard.edu/

Genes (24):
BTNL8 CHRND SCGB1D4 PCDHA12 PON2 HTR3A FDFT1 ARL15 GABRE HLA-DRB1 TCTN2 PTCH1 PTP4A2 FUT3 TMED6 PCDHA4 CHRNA3 GLRA2 HLA-E HLA-C GPR21 CDC50A B3GNT1 ASIC4

Set: CNNM1
